Organism: Rattus norvegicus
Source: Gene Ontology annotations
Aspect: molecular function
Evidence codes: EXP inferred from experiment; IDA direct assay; IEA electronic annotation; ISO sequence orthology; ISS sequence or structural similarity; TAS traceable author statement

Genes annotated directly (3):
- Hpgds: enables, TAS PMID:9323136; IEA; ISS; ISO
- Ptgds: enables, EXP PMID:10387044; IDA PMID:7836410; IEA; ISO
- Ptges: enables, IDA PMID:10869354; ISO

GO term: prostaglandin-D synthase activity
Catalysis of the reaction: prostaglandin H(2) = prostaglandin D(2).
Identifier: GO:0004667
Parent terms: is a intramolecular oxidoreductase activity
